HDAC8 (Homo sapiens): relations recorded in MSigDB transcription factor motif sets

HDAC8 has its expression controlled by PAX4; SPZ1.